Disease: aspirin allergy
Species: Homo sapiens
Database: Alliance of Genome Resources disease annotations
Description: A drug allergy that has allergic trigger acetylsalicylic acid.
Identifier: DOID:0040002
Synonyms: acetylsalicylic acid allergy; ASA allergy
Parent terms: is a drug allergy
Evidence codes: IAGP association of genotype and phenotype

Associated genes (1):
- LTC4S (leukotriene C4 synthase): implicated, IAGP PMID:15100686
